Organism: Dictyostelium discoideum
Source: Gene Ontology annotations
Aspect: molecular function
Evidence codes: IEA electronic annotation

Genes annotated directly (1):
- upf1 (regulator of nonsense transcripts 1): enables, IEA

GO term: 5'-3' RNA helicase activity
Unwinding of an RNA helix in the 5' to 3' direction, driven by ATP hydrolysis.
Identifier: GO:0032574
Synonyms: 5' to 3' RNA helicase activity; ATP-dependent 5' to 3' RNA helicase activity; ATP-dependent 5'-3' RNA helicase activity
Parent terms: is a RNA helicase activity
